Disease: developmental and epileptic encephalopathy 117
Species: Mus musculus
Database: Alliance of Genome Resources disease annotations
Description: A developmental and epileptic encephalopathy that is characterized by global developmental delay, hypotonia, delayed walking or inability to walk, and variably impaired intellectual development with poor or absent speech and that has material basis in heterozygous mutation in the SNAP25 gene on chromosome 20p11.
Identifier: DOID:0110683
Synonyms: CMS18; congenital myasthenic syndrome 18; congenital myasthenic syndrome 18 with intellectual disability and ataxia; DEE117
Parent terms: is a autosomal dominant disease; is a physical disorder; is a developmental and epileptic encephalopathy; is a congenital myasthenic syndrome
Evidence codes: IEA electronic annotation

Associated genes (1):
- Snap25 (synaptosomal-associated protein 25): implicated via orthology, IEA based on SNAP25 (Hsa)
